Structure: B_gamma.al
Species: Caenorhabditis elegans
Database: Alliance of Genome Resources curated wild-type expression
Description: post-embryonic cell of pedigree B_gamma.al
Identifier: WBbt:0007096
Parent terms: is a post-embryonic cell

Genes expressed here (1):
- ceh-13 (Homeobox protein ceh-13): (Nematoda Life Stage, in situ reporter) PMID:12812794
